Structure: RMDVR
Species: Caenorhabditis elegans
Database: WormBase anatomy annotations
Description: Ring motor neuron/interneuron, many synapses
Identifier: WBbt:0005029
Parent terms: is a lateral ganglion right neuron; is a RMD; is a head neuron; is a embryonic cell

Genes expressed here (47):
- aat-1 (Large neutral amino acids transporter small subunit 1): WBPaper00060013
- acc-1 (Acetylcholine-gated chloride channel subunit acc-1;Ligand-gated ion channel 50): WBPaper00049020 | enriched, WBPaper00061340; WBPaper00061651
- ace-3 (Carboxylic ester hydrolase): WBPaper00049020
- ace-4 (Carboxylic ester hydrolase): WBPaper00049020
- add-1 (Adducin-related protein 1;Class II aldolase/adducin N-terminal domain-containing protein): WBPaper00040733
- cam-1 (Tyrosine-protein kinase receptor cam-1): WBPaper00003851
- ceh-32 (Homeobox protein ceh-32): WBPaper00060123 | enriched, WBPaper00061340; WBPaper00061651
- ceh-48 (One cut domain family member): WBPaper00060123 | enriched, WBPaper00061340
- ceh-6 (Homeobox protein ceh-6): WBPaper00004617; WBPaper00060123 | enriched, WBPaper00061340; WBPaper00061651
- cho-1 (High-affinity choline transporter 1): WBPaper00049020; WBPaper00060815 | enriched, WBPaper00061340; WBPaper00061651
- csk-1 (Serine-threonine/tyrosine-protein kinase catalytic domain-containing protein;Tyrosine-protein kinase csk-1): WBPaper00005681
- dop-6 (G-protein coupled receptors family 1 profile domain-containing protein): WBPaper00050525; WBPaper00060815
- egl-4 (cGMP-dependent protein kinase;cGMP-dependent protein kinase egl-4): WBPaper00005621; WBPaper00005774
- flp-7 (TPMQRSSMVRF-amide 2): uncertain, WBPaper00024197
- glr-1 (Glutamate receptor 1): WBPaper00002308; WBPaper00002309; WBPaper00060815 | enriched, WBPaper00061340; WBPaper00061651
- glr-2 (Glutamate receptor 2): WBPaper00004567; WBPaper00024385
- glr-4 (GLutamate Receptor family (AMPA)): WBPaper00004567; WBPaper00060815 | enriched, WBPaper00061340
- gpa-11 (Guanine nucleotide-binding protein alpha-11 subunit): uncertain, WBPaper00060815
- grk-2 (G protein-coupled receptor kinase 2): WBPaper00053144
- lad-2 (Ig-like domain-containing protein;Neuroglian): WBPaper00060815 | enriched, WBPaper00061340
- lgc-51 (Ligand-Gated ion Channel): WBPaper00061787 | enriched, WBPaper00061340
- lgc-52 (Ligand-gated ion channel 50): WBPaper00061787 | enriched, WBPaper00061340; WBPaper00061651
- lin-41 (Protein lin-41): WBPaper00061922
- magi-1 (Guanylate kinase;Membrane-associated guanylate kinase, WW and PDZ domain-containing protein 2;PDZ domain-containing protein): WBPaper00032939
- mgl-1 (G-protein coupled receptors family 3 profile domain-containing protein;putative metabotropic glutamate receptor mgl-1): WBPaper00032082; WBPaper00044605; WBPaper00052914; 1 more | enriched, WBPaper00061340; WBPaper00061651
- mpz-1 (PDZ domain-containing protein): WBPaper00028370 | enriched, WBPaper00061340
- msi-1 (RNA-binding protein Musashi homolog 1): WBPaper00045009
- nkat-1 (Aminotransferase class I/classII large domain-containing protein): WBPaper00046333
- nmr-1 (LITAF domain-containing protein): WBPaper00060815 | enriched, WBPaper00061340
- oig-1 (Immunoglobulin domain-containing protein oig-1): uncertain, WBPaper00060815
- pxf-1 (Rap guanine nucleotide exchange factor;Rap guanine nucleotide exchange factor 2): WBPaper00024891 | enriched, WBPaper00061340
- qui-1 (Protein qui-1)
- rig-1 (neuRonal IGCAM): WBPaper00033047
- rig-5 (Ig-like domain-containing protein): WBPaper00046353 | enriched, WBPaper00061651
- rig-6 (Contactin rig-6): WBPaper00033047
- sax-3 (Protein sax-3): WBPaper00060815 | enriched, WBPaper00061340
- ser-1 (G-protein coupled receptors family 1 profile domain-containing protein): WBPaper00028370
- src-1 (Tyrosine protein-kinase src-1): WBPaper00005681
- srr-3 (Gustatory receptor): WBPaper00053510
- tax-6 (Serine/threonine-protein phosphatase 2B catalytic subunit): WBPaper00005148
- unc-17 (Vesicular acetylcholine transporter unc-17): WBPaper00049020 | enriched, WBPaper00061340
- unc-42 (Homeobox protein unc-42): WBPaper00049020; WBPaper00060123; WBPaper00060815; 1 more | enriched, WBPaper00061340; WBPaper00061651
- unc-46 (Lysosome-associated membrane glycoprotein 5): WBPaper00050266 | enriched, WBPaper00061651
- unc-7 (Innexin;Innexin unc-7): WBPaper00034741 | enriched, WBPaper00061340
- vem-1 (Protein vem-1): WBPaper00024484
- wrk-1 (Ig-like domain-containing protein): WBPaper00033047
- zfh-2 (Zinc Finger and Homeobox;Zinc finger homeobox protein 4;Zinc finger protein): WBPaper00060123 | enriched, WBPaper00061340

Genes expressed here: WBPaper00060123 (14):
nsy-7 ceh-30 ceh-38 ceh-41 zag-1 ceh-82 ceh-21 ceh-89 ceh-74 ceh-58 ceh-100 ceh-39 ceh-88 ceh-44

Genes expressed here: WBPaper00060815 (5):
- acr-5 (Acetylcholine receptor subunit alpha-type acr-5)
- C15C8.4 (Alpha-2-macroglobulin RAP C-terminal domain-containing protein)
- ser-2 (G-protein coupled receptors family 1 profile domain-containing protein;Tyramine receptor Ser-2)
- srv-32 (G-protein coupled receptors family 1 profile domain-containing protein)
- unc-8 (Degenerin unc-8)

Genes expressed here: enriched, WBPaper00061340 (264):
cla-1, gar-2, shw-3, tag-180, rabi-1, par-1, gtnt-50, nrsn-1, glb-33, clip-1, cank-26, F57B7.2, acr-18, F55C12.4, ccdc-149, sol-2, F54E4.3, tbc-18, flp-9, cfz-2, ZC443.3, nlf-1, C23H3.9, B0563.6, unc-18,
lec-3, sqst-4, C31H5.5, unc-75, Y32H12A.6, K08E7.6, acc-4, K10C9.1, R04E5.7, F36H1.11, calf-1, T16A9.5, lron-13, unc-104, K08C9.5, cdka-1, ceh-9, C24A3.2, F39B2.3, gpr-158, che-12, F46C5.4, F46B6.2, efn-2, nssp-70,
tppp-1, prmn-1, B0198.2, ape-1, ZK742.6, Y32H12A.7, pgal-1, T27A10.2, nlp-9, Y51F10.4, nca-2, lim-4, egl-36, T11F9.1, C15C8.5, casy-1, dhs-17, acl-11, flp-18, W05H12.1, ddr-1, sto-6, F36H1.3, gcy-28, ric-19,
K10C8.4, C31H1.1, pct-1, glb-18, tsp-20, F31B12.4, nssp-33, nep-21, nlp-56, jip-1, lgc-39, C27D6.1, inpp-1, unc-53, pghm-1, nssp-51, frm-3, cpna-5, nlg-1, Y38H6A.5, acr-2, T08B2.15, pod-1, lgc-58, ptl-1,
acr-16, marc-5, fkh-10, C27B7.9, asp-4, srv-31, twk-40, unc-14, Y97E10C.1, Y18H1A.11, sbt-1, F40G9.9, Y54G2A.26, idpp-6, T01C1.4, F21C10.3, tbc-7, pdfr-1, sto-2, unc-79, lgc-54, K03A1.4, F32D8.15, ten-1, unc-41,
zig-8, tre-3, W02C12.2, rgs-6, K06A4.2, set-11, Y44A6D.6, srlf-7, Y73B6BL.270, unc-38, twk-35, ric-3, C29H12.6, uev-1, ZK1067.4, igcm-4, T10B5.10, nssp-60, nssp-40, C06G3.3, marc-4, klp-4, ZC15.10, cah-4, stg-2,
sox-3, far-1, mps-2, ZK287.1, rpy-1, sol-1, ast-1, Y50D4B.1, lurp-1, lin-2, ZC443.2, hot-5, nlp-64, W01C8.5, R12B2.8, M176.4, ser-5, jnk-1, glb-6, nssp-84, F41G3.5, his-35, mab-20, F16F9.1, dyc-1,
syg-2, jkk-1, unc-10, rimb-1, nssp-56, F21D12.3, F55D10.4, acr-12, F09B9.5, lron-5, B0222.15, Y41E3.7, nape-2, Y47D3A.34, unc-1, Y64G10A.7, fem-1, mfsd-6, R07G3.8, F39E9.6, cdh-8, dhrr-1, hot-8, F22B5.4, Y54E10BL.3,
col-175, stg-1, F28E10.1, T25F10.3, atln-2, lst-4, C25F9.15, cah-6, nanp-1, hil-7, ptr-5, ser-6, B0228.1, sng-1, ncs-2, egl-21, frpr-5, cls-3, cnnm-3, madd-4, unc-9, npr-13, max-1, T16H12.2, sto-4,
F47B10.8, kel-1, F56F10.2, fmi-1, rab-19, grl-20, neto-1, D1005.6, iglr-1, bug-1, B0416.3, F32B4.5, F57C7.4, F33G12.6, C01G5.25, F55C10.5, C03A3.1, nmr-2, hot-2, F58H7.1, acdh-6, twk-48, F58H1.5, glt-6, irk-1,
nlp-15, flp-6, C14A11.5, F21D5.9, goa-1, ZC84.7, C16E9.2, F36H9.7, tmem-132, far-2, nssp-11, unc-57, nrx-1, rab-3

Genes expressed here: enriched, WBPaper00061340; WBPaper00061651 (17):
R12G8.1, nssp-58, T10B5.4, his-41, odr-2, tent-5, K09F6.13, ZC443.4, lgc-47, Y6B3B.7, F30F8.1, nlp-21, tpan-1, glr-5, AH9.6, ugt-50, lgc-4

Genes expressed here: enriched, WBPaper00061651 (33):
aip-1, atp-1, atp-6, C50C3.5, ctc-1, ctc-2, ctc-3, CYTB, F44E5.4, F44E5.5, gpd-2, his-37, hsp-110, hsp-16.11, hsp-16.2, hsp-16.41, hsp-70, linc-11, MTCE.33, ND1, nssp-77, nssp-87, pab-2, pbo-1, pccb-1,
pdi-6, rgs-7, scp-1, spg-20, ubql-1, unc-80, Y41C4A.17, ZK622.5
